InterPro Predicted Protein Domain Annotations
Organism: Homo sapiens
Source: Harmonizome
Protein domains predicted for gene products based on sequence similarity to known domain signatures

## Aromatic amino acid hydroxylase, iron/copper binding site
Genes: PAH, TH, TPH1, TPH2

## Dyskerin-like
Genes: DKC1

## S-phase kinase-associated protein 1-like
Genes: SKP1, ELOC

## HAUS complex subunit 5, metazoa
Genes: HAUS5

## Cystic fibrosis transmembrane conductance regulator
Genes: CFTR

## Peptidase M50
Genes: MBTPS2

## Gamma-glutamyltranspeptidase
Genes: GGT1, GGT5, GGT6, GGT7, GGTLC1, GGTLC2

## GCN5-like 1
Genes: BLOC1S1

## Chitinase-3-like protein 2
Genes: CHI3L2

## Copper amine oxidase, N2-terminal
Genes: AOC1, AOC2, AOC3

## Small ubiquitin-related modifier, chordates
Genes: SUMO2, SUMO3, SUMO4

## WW domain binding protein 11
Genes: WBP11

## S-adenosylmethionine synthetase, central domain
Genes: MAT1A, MAT2A

## Dual specificity protein kinase TTK
Genes: TTK

## Pyruvate kinase, alpha/beta
Genes: PKLR, PKM

## DNA primase, small subunit
Genes: PRIM1, PRIMPOL

## F-actin-capping protein subunit alpha
Genes: CAPZA1, CAPZA2, CAPZA3

## DNA-directed RNA polymerase, insert domain
Genes: POLR1C, POLR2C

## Formate-tetrahydrofolate ligase, FTHFS
Genes: MTHFD1, MTHFD1L

## Anaphase-promoting complex, subunit 10
Genes: ANAPC10

## Vesicle transport v-SNARE, N-terminal
Genes: VTI1A, VTI1B

## Peptidase S26A, signal peptidase I, conserved site
Genes: IMMP2L, SEC11A, SEC11C

## Transmembrane protein 246
Genes: PGAP4

## Glycoside hydrolase family 31, N-terminal domain
Genes: GAA, GANAB, GANC

## DNA-binding protein inhibitor
Genes: ID1, ID2, ID3, ID4

## Sarcoglycan alphaepsilon
Genes: SGCA, SGCE

## Inner centromere protein, ARK-binding domain
Genes: INCENP

## Receptor-transporting protein 4
Genes: RTP4

## RNA polymerase, subunit H/Rpb5 C-terminal
Genes: POLR2E

## WD repeat binding protein EZH2
Genes: EZH1, EZH2

